LCLC103H
Homo sapiens, Harmonizome dataset CCLE Cell Line Gene Mutation Profiles

disease: carcinoma, large cell (Cell Line Ontology, CLO_0007282)

Set type: cell line
Association: gene-cell line associations by mutation of gene in cell line
Measurement: gene mutation by hybrid capture sequencing

Genes (88):
- MAF (MAF bZIP transcription factor)
- TRPS1 (transcriptional repressor GATA binding 1)
- HOXD11 (homeobox D11)
- ITPR2 (inositol 1,4,5-trisphosphate receptor type 2)
- LETM2 (leucine zipper and EF-hand containing transmembrane protein 2)
- FLI1 (Fli-1 proto-oncogene, ETS transcription factor)
- ALPK2 (alpha kinase 2)
- NCAM1 (neural cell adhesion molecule 1)
- ADAM29 (ADAM metallopeptidase domain 29)
- TTK (TTK protein kinase)
- MAP3K14 (mitogen-activated protein kinase kinase kinase 14)
- GLI1 (GLI family zinc finger 1)
- MMP20 (matrix metallopeptidase 20)
- CTNNB1 (catenin beta 1)
- CDK11B (cyclin dependent kinase 11B)
- ETV1 (ETS variant transcription factor 1)
- IL17RD (interleukin 17 receptor D)
- HNF1A (HNF1 homeobox A)
- RASGRF2 (Ras protein specific guanine nucleotide releasing factor 2)
- NR1H2 (nuclear receptor subfamily 1 group H member 2)
- COL14A1 (collagen type XIV alpha 1 chain)
- PPP3CC (protein phosphatase 3 catalytic subunit gamma)
- LRP1B (LDL receptor related protein 1B)
- MAML3 (mastermind like transcriptional coactivator 3)
- SEPTIN9 (septin 9)
- MAPKAPK3 (MAPK activated protein kinase 3)
- OBSCN (obscurin, cytoskeletal calmodulin and titin-interacting RhoGEF)
- ILK (integrin linked kinase)
- NF1 (neurofibromin 1)
- AKAP12 (A-kinase anchoring protein 12)
- MAPK4 (mitogen-activated protein kinase 4)
- CATSPERB (catsper channel auxiliary subunit beta)
- ZNF521 (zinc finger protein 521)
- GUCY2C (guanylate cyclase 2C)
- VEGFC (vascular endothelial growth factor C)
- EPHB1 (EPH receptor B1)
- ACKR3 (atypical chemokine receptor 3)
- DACH1 (dachshund family transcription factor 1)
- DYRK1A (dual specificity tyrosine phosphorylation regulated kinase 1A)
- KDR (kinase insert domain receptor)
- TEC (tec protein tyrosine kinase)
- RXRA (retinoid X receptor alpha)
- CEP43 (centrosomal protein 43)
- NPR1 (natriuretic peptide receptor 1)
- RECQL4 (RecQ like helicase 4)
- PRKDC (protein kinase, DNA-activated, catalytic subunit)
- NLRP3 (NLR family pyrin domain containing 3)
- ASTN1 (astrotactin 1)
- PDGFRA (platelet derived growth factor receptor alpha)
- NRBP1 (nuclear receptor binding protein 1)
- FN1 (fibronectin 1)
- TP53 (tumor protein p53)
- COL3A1 (collagen type III alpha 1 chain)
- CNTN6 (contactin 6)
- RAD50 (RAD50 double strand break repair protein)
- NCOA3 (nuclear receptor coactivator 3)
- CLTCL1 (clathrin heavy chain like 1)
- GNAS (GNAS complex locus)
- CDK12 (cyclin dependent kinase 12)
- KALRN (kalirin RhoGEF kinase)
- ULK4 (unc-51 like kinase 4)
- RPS6 (ribosomal protein S6)
- MSH3 (mutS homolog 3)
- ADAM28 (ADAM metallopeptidase domain 28)
- ATP11A (ATPase phospholipid transporting 11A)
- TLK1 (tousled like kinase 1)
- NEK3 (NIMA related kinase 3)
- PGR (progesterone receptor)
- GRIA3 (glutamate ionotropic receptor AMPA type subunit 3)
- AAK1 (AP2 associated kinase 1)
- RPS6KL1 (ribosomal protein S6 kinase like 1)
- PDE4DIP (phosphodiesterase 4D interacting protein)
- MAPK14 (mitogen-activated protein kinase 14)
- HOXA13 (homeobox A13)
- PAX3 (paired box 3)
- MAML2 (mastermind like transcriptional coactivator 2)
- EPHA4 (EPH receptor A4)
- EPHA3 (EPH receptor A3)
- TCF21 (transcription factor 21)
- BCR (BCR activator of RhoGEF and GTPase)
- STAT5A (signal transducer and activator of transcription 5A)
- NACA (nascent polypeptide associated complex subunit alpha)
- TTN (titin)
- EXT1 (exostosin glycosyltransferase 1)
- MAP3K1 (mitogen-activated protein kinase kinase kinase 1)
- CNBP (CCHC-type zinc finger nucleic acid binding protein)
- ATM (ATM serine/threonine kinase)
- TRIM33 (tripartite motif containing 33)
